Favorable prognostic genes in Lung Squamous Cell Carcinoma (validation)
Homo sapiens, Human Protein Atlas

Genes (206):
- ZNF121: (potential, p 6.58e-5)
- ZNF771: (potential, p 5.62e-4)
- ENSG00000268533: (potential, p 1.32e-4)
- FBXO46: (potential, p 8.41e-4)
- FOXE1: (potential, p 1.49e-4)
- TGIF2-RAB5IF: (potential, p 7.96e-4)
- LRRC8B: (potential, p 9.09e-4)
- PAPOLG: (potential, p 6.84e-4)
- ZC3H7B: (potential, p 3.97e-5)
- NKTR: (potential, p 3.52e-4)
- USP11: (potential, p 2.63e-4)
- ZNF263: (potential, p 7.00e-4)
- PELI2: (potential, p 8.44e-4)
- MTERF2: (potential, p 5.88e-5)
- POLDIP3: (potential, p 6.14e-4)
- ARID3B: (potential, p 1.66e-4)
- SAMM50: (potential, p 8.94e-4)
- TET1: (potential, p 2.00e-4)
- TET3: (potential, p 7.84e-5)
- OTX1: (validated, p 7.29e-5)
- H2AC13: (potential, p 6.51e-4)
- INSR: (potential, p 2.02e-4)
- TIGD1: (potential, p 2.46e-5)
- PLEKHG4: (potential, p 9.59e-4)
- FUBP3: (potential, p 7.81e-4)
- TBKBP1: (potential, p 3.78e-4)
- SPINK5: (potential, p 7.12e-4)
- NGEF: (potential, p 1.78e-4)
- KANSL3: (potential, p 8.99e-4)
- ABCC5: (potential, p 9.91e-4)
- LRRC8D: (potential, p 3.52e-4)
- TBCE: (potential, p 2.97e-4)
- CFAP74: (potential, p 5.17e-4)
- SNRPD3: (potential, p 1.57e-4)
- ZNF174: (potential, p 3.64e-4)
- SEC14L1: (potential, p 5.16e-4)
- SEMA6D: (potential, p 7.22e-4)
- CBX1: (potential, p 2.75e-4)
- VCF2: (potential, p 7.51e-4)
- WSB1: (potential, p 8.33e-4)
- EIF4ENIF1: (potential, p 4.36e-4)
- NECAB2: (potential, p 6.30e-4)
- ETV5: (potential, p 7.38e-4)
- NT5DC3: (potential, p 2.81e-4)
- PLCB4: (potential, p 9.82e-4)
- POMK: (potential, p 1.80e-5)
- CCDC39: (potential, p 6.68e-6)
- FBXO21: (potential, p 2.81e-4)
- CLCN2: (potential, p 2.39e-6)
- DLX4: (potential, p 1.49e-4)
- PIGW: (potential, p 5.33e-4)
- LYSET: (potential, p 6.33e-4)
- RTL6: (potential, p 8.12e-4)
- CEP85: (potential, p 1.45e-5)
- KRT85: (potential, p 1.56e-4)
- TENT4A: (potential, p 5.64e-4)
- PER2: (potential, p 2.12e-5)
- ENSG00000285920: (potential, p 8.79e-4)
- CLASP1: (potential, p 1.62e-4)
- ALAD: (potential, p 5.01e-4)
- RAB3B: (potential, p 4.57e-4)
- L3MBTL2: (potential, p 8.03e-4)
- RHBDL3: (potential, p 5.02e-4)
- ZNF599: (potential, p 5.67e-4)
- IGFBPL1: (potential, p 1.31e-5)
- DLK2: (potential, p 1.20e-4)
- PRP4K: (potential, p 3.24e-4)
- EWSR1: (potential, p 4.53e-4)
- ADGRL1: (potential, p 2.09e-4)
- DHRS13 (dehydrogenase/reductase 13): (potential, p 2.50e-4)
- CADM4: (potential, p 5.67e-4)
- RTF1: (potential, p 3.01e-4)
- ZFAND4: (potential, p 8.67e-5)
- YJU2: (potential, p 9.99e-4)
- FAM131A: (potential, p 5.85e-4)
- FEZF1: (potential, p 2.44e-4)
- TGFBR3: (potential, p 8.87e-4)
- PRKX: (potential, p 8.81e-4)
- KDM7A: (potential, p 2.71e-4)
- RMND5A: (potential, p 6.64e-4)
- SCN8A: (potential, p 3.92e-4)
- CSAG2: (potential, p 4.96e-4)
- SOCS4: (potential, p 5.97e-4)
- ZNF316: (potential, p 9.97e-4)
- OTUD3: (potential, p 2.05e-4)
- FOLH1: (potential, p 2.33e-4)
- KLK4: (potential, p 2.19e-5)
- DBF4B: (potential, p 1.61e-4)
- GLYATL2: (potential, p 9.72e-4)
- SOSTDC1: (potential, p 8.59e-4)
- DUSP28: (potential, p 1.08e-4)
- STOX1: (potential, p 6.43e-6)
- CHML: (potential, p 8.45e-4)
- C11orf71: (potential, p 9.90e-4)
- VILL: (potential, p 3.60e-4)
- WDR45B: (potential, p 7.57e-4)
- TLN2: (potential, p 6.88e-4)
- SEMA6C: (potential, p 9.14e-4)
- ZNG1C: (potential, p 4.91e-4)
- GINS4: (potential, p 3.41e-4)
- ZNF557: (potential, p 9.16e-5)
- CCDC134: (potential, p 3.95e-5)
- LMTK3 (lemur tail kinase 3): (potential, p 3.63e-4)
- SKP2: (potential, p 6.73e-5)
- LTN1: (potential, p 9.42e-4)
- SLC5A7: (potential, p 1.44e-4)
- LRRC4: (potential, p 6.17e-4)
- THAP6: (potential, p 3.20e-5)
- FIZ1: (potential, p 9.55e-4)
- CAMK1D: (potential, p 3.46e-4)
- SREBF2: (potential, p 6.46e-4)
- MAP2K6: (potential, p 5.54e-4)
- FAM117B (family with sequence similarity 117 member B): (potential, p 5.30e-5)
- PATZ1: (potential, p 1.16e-4)
- PGP: (potential, p 3.19e-5)
- SNAPC4: (potential, p 7.94e-4)
- PROSER2: (potential, p 4.93e-4)
- AEN: (potential, p 6.61e-4)
- MVB12B: (potential, p 4.80e-4)
- CDC7 (cell division cycle 7): (potential, p 4.14e-4)
- MEIOC (meiosis specific with coiled-coil domain): (potential, p 8.01e-4)
- SRRM5: (potential, p 1.68e-4)
- KLHL11: (potential, p 1.57e-4)
- USP24: (potential, p 2.76e-4)
- ZDHHC11: (potential, p 9.35e-4)
- TFRC: (potential, p 9.13e-4)
- ARG2: (potential, p 4.03e-4)
- ZNF556: (potential, p 6.94e-4)
- ZNF507 (zinc finger protein 507): (potential, p 9.48e-4)
- FGFR2: (potential, p 2.43e-5)
- B4GALNT4: (potential, p 5.80e-4)
- TGIF2: (potential, p 1.87e-4)
- OR5AS1: (potential, p 1.88e-4)
- LCMT2: (potential, p 3.32e-4)
- ANKDD1A: (potential, p 4.69e-4)
- LINGO1: (potential, p 5.29e-4)
- AQP11: (potential, p 2.37e-4)
- CEP19: (potential, p 4.16e-4)
- AGO2: (potential, p 8.07e-4)
- CASC3: (potential, p 2.14e-4)
- HIC2: (potential, p 6.47e-5)
- DUSP9: (potential, p 8.44e-4)
- RIBC1: (potential, p 8.31e-4)
- FOXK1 (forkhead box K1): (potential, p 3.00e-4)
- MYLIP: (potential, p 6.41e-4)
- AUNIP: (potential, p 7.58e-4)
- HEXIM1: (potential, p 3.35e-4)
- CHAC1: (potential, p 9.70e-4)
- RBM25: (potential, p 9.28e-4)
- ARMC7: (potential, p 1.09e-4)
- ING5: (potential, p 4.83e-4)
- GABRQ: (potential, p 7.96e-4)
- ZNF589: (potential, p 6.02e-4)
- MAP3K21: (potential, p 1.05e-4)
- DVL3 (dishevelled segment polarity protein 3): (potential, p 1.41e-4)
- SYNGR1: (potential, p 3.90e-4)
- PPP1R1B: (potential, p 2.02e-5)
- OSBP2: (potential, p 6.41e-4)
- EXOSC6: (potential, p 2.92e-4)
- MED12L: (potential, p 8.55e-5)
- NCBP2AS2: (potential, p 9.51e-5)
- C1orf226: (potential, p 3.49e-4)
- ABCF3: (potential, p 2.67e-4)
- MAGEF1: (potential, p 4.91e-5)
- UCHL1: (potential, p 7.61e-4)
- ZKSCAN2: (potential, p 6.30e-4)
- EPHB3: (potential, p 5.01e-4)
- CCDC117 (coiled-coil domain containing 117): (potential, p 5.04e-4)
- ADAMTS17: (potential, p 7.14e-4)
- SMDT1: (potential, p 8.86e-4)
- LETM1: (potential, p 9.82e-4)
- MAGED4B: (potential, p 8.67e-4)
- TRIM25: (potential, p 3.91e-5)
- SRSF6: (potential, p 1.96e-4)
- ADAMTSL1: (potential, p 1.74e-4)
- GAN: (potential, p 7.96e-4)
- CHST10: (potential, p 7.50e-4)
- IGSF9: (potential, p 2.81e-4)
- TRAPPC3L: (potential, p 9.49e-4)
- SRSF2: (potential, p 1.71e-4)
- ZNRF3: (potential, p 1.94e-4)
- NOL9: (potential, p 6.81e-4)
- ZBED8L: (potential, p 9.17e-4)
- AASS: (potential, p 7.28e-4)
- IGF2BP2: (potential, p 3.24e-5)
- SCAI: (potential, p 1.22e-4)
- ZNF77 (zinc finger protein 77): (potential, p 1.98e-4)
- HLF (HLF transcription factor, PAR bZIP family member): (potential, p 1.06e-5)
- PHF12: (potential, p 5.54e-4)
- PLAGL2: (potential, p 9.09e-6)
- RND2: (potential, p 1.64e-4)
- PTCH1: (potential, p 8.18e-5)
- MSI2: (potential, p 3.20e-4)
- POLR3H: (potential, p 2.00e-4)
- RAB36: (potential, p 3.05e-4)
- LONRF2: (potential, p 2.87e-4)
- APPL2: (potential, p 2.28e-4)
- H4C15 (H4 clustered histone 15): (potential, p 4.66e-5)
- MOGS: (potential, p 8.50e-4)
- SIRT5: (potential, p 5.81e-4)
- AMER1: (potential, p 2.64e-4)
- ST3GAL3: (potential, p 4.74e-5)
- RAE1: (potential, p 7.12e-4)
- PHLPP1: (potential, p 4.91e-4)
- ZDBF2: (potential, p 9.67e-4)
- ARHGEF26: (potential, p 4.92e-4)
